# Solute carrier family 70, cyclin and CBS domain divalent metal cation transport mediators (CNNM, SLC70)

Organism: Homo sapiens
Source: HGNC gene groups

References: PMID:30593530.

Members (4):
CNNM1, CNNM2, CNNM3, CNNM4

Identifier: HGNC group 1801
Parent terms: subgroup of Solute carrier families (SLC)
